# NEUROG1 (neurogenin 1)

Organism: Homo sapiens
Source: DoRothEA, low-confidence levels D and E
Confidence scale: A (highest, curated) to E (lowest, predicted from motifs or co-expression)

Confidence E, positive mode of regulation (361):
TREM2 MANSC1 EIF5B MRGPRX4 SLC45A4 MRLN RASSF8 TSHZ2 HNRNPL CSE1L STK32A SMC6 C19orf47 CUL1 KRTAP22-2 PCLO C2orf72 PLEKHB2 CD84 GJB1 BCR PDE6H RFX7 CERKL SCN11A
THPO ADGRB2 TBC1D5 TULP4 CSRNP3 DAGLB TNN ABL2 ART3 CTTN SENP2 MTR CFAP70 USP42 KRTAP10-5 CXCL13 NASP MAP2 OR6C4 ABI1 KDM2B PHF19 HDHD5 PTPN3 SLC6A17
ORC3 HAS1 NLRP4 NRXN1 GRB14 OR2C3 GPR19 LGALS9C TGM1 MYO18B KCNMB3 SAMSN1 AXIN2 SUN3 LGALS9B TIAM2 ZNF823 SLC24A5 USP44 CLCC1 BFAR SELL RANBP9 ARHGEF7 ATP6V1B2
APRG1 MROH9 ZNF827 ZNF225 OR5V1 OVGP1 CBFA2T2 KPNB1 MYEF2 SOCS7 FHL5 DHX37 NEUROD2 MCMDC2 MED23 JAKMIP3 TMEM191C TRMT61A APBA2 ABCA5 COL6A5 PSMF1 CAPZA2 GMDS LRRC37A
VPREB1 MESP2 TMEM191B TSBP1 C1orf52 DENND1A BCKDK NCOA4 LGALS9 PHLDB2 MAPK10 C5orf47 TMEM266 TGM7 TPR SLC36A1 RHBDF2 RECK CPNE6 GNG2 CMTR1 SLC5A4 ELMO2 C7orf33 HOXA9
OR56A5 FNDC3B MOGAT1 ASB6 TMCC1 KDM7A ACACA AACS PTPN20 TIAL1 ANAPC5 RAB41 SCAPER ELOF1 HIRA OLFML1 TNIP1 ZNF280C DDI2 ATXN3L OR4D1 CLK1 SIGLEC11 WFDC10B MARCHF11
AK3 CDC25B PIEZO2 HCCS PIERCE2 EIF4ENIF1 DHRS13 MYSM1 PLA1A ZNF185 CDC20B PLEC SF3B3 STATH IL18RAP FAM163B SCARA5 AGTPBP1 SHC1 METRNL ITPRIP ANK3 PPARGC1B MAP3K6 CNBD2
NRK MINPP1 N4BP2L2 LRRC37A2 ACSM1 OR7A10 PCDHA9 TMC2 HIF1AN FAM193B PODXL2 CCDC91 VCF1 WDR59 CPB2 CD274 ZBTB20 CC2D1B ZNF260 NFATC2IP BORCS7 HMOX2 LRIT3 TRAPPC6B CTNNB1
MKRN1 MELK CCDC150 FOXN3 SLC4A8 CRMP1 ZNF750 BCL7B RNF151 KLHL2 TLK1 RIN1 ARHGAP39 ZNF37A RUNX1 MADD FREY1 ERGIC1 CENPH MBNL2 ARHGEF18 AASDHPPT STAR DAB1 UBA5
TMEM186 ST7 DYM WDR36 OR4C12 C22orf39 PCSK2 NDUFS1 TNFAIP6 IL10RB CXXC1 CCDC107 CACNA1B DNAH12 MRTFB SIPA1 PNPLA7 TCF4 CD1D MAP2K5 UPF2 ZNF547 NEUROD1 BAZ2A MEI1
RGS21 CUL9 SIGLECL1 ADGRF4 ACTN1 WBP4 DLD MCTS1 COG4 AKR1C3 SHC4 TRIM10 ALK MACF1 CRACD POLN SLC25A36 AP3D1 NTAQ1 FAM227B WBP2NL C8A SIDT1 CDC25C NCOA5
DHRS9 ZFP36L1 ITGAE HGD ACAD11 CSN1S1 PCDH17 SPATA31A6 ANKAR CABIN1 RPS29 LARGE2 GRM4 SLC6A13 ABCC9 PRL GZMK WNT4 SLC26A7 CACNA1A PLTP SCD5 MICAL3 CD3G CNOT3
MDGA2 SMARCA2 BCAS3 MRPL19 JAG2 PLS3 SERPINB7 STAM OR10A4 FBXO4 NBAS OR5J2 ZSCAN2 PXK ZBTB37 LIPH CUBN DDX4 ZNF837 TPCN1 COBLL1 ELF2 KLRK1 ABCA1 CDH12
EMB PSG8 UGT1A5 TRIM68 SCN3A AXDND1 LMBR1L STK32C PKDREJ RXRG CPLANE2 MED15 HERC5 OR4B1 CXorf51B PYM1 PALMD AKAP13 CHRNB4 LGSN PACRG IL17F TMEM260 EIF4G3 ATP1A1
A3GALT2 PTRH2 TJP2 RIC8B ALDH1L1 RAPGEF4 FBXO6 TRPC3 FRMPD2 TOX2 LAIR1
